Organism: Mus musculus
Source: MSigDB 2026.2.Mm, Mammalian Phenotype Ontology

Members (6):
- Clic4 (chloride intracellular channel 4)
- Lgals7 (lectin, galactose binding, soluble 7)
- Cd151 (CD151 antigen)
- Ppm1a (protein phosphatase 1A, magnesium dependent, alpha isoform)
- Ilk (integrin linked kinase)
- Plg (plasminogen)

Set: MP_DECREASED_KERATINOCYTE_MIGRATION
reduced or slower movement of keratinocyes or their precursors to the appropriate location in the body
Exact source: MP:0012194
